# interleukin-13-mediated signaling pathway

Organism: Canis lupus familiaris
Source: Gene Ontology annotations
Aspect: biological process
Evidence codes: IEA electronic annotation

The series of molecular signals initiated by interleukin-13 binding to its receptor on the surface of a target cell, and ending with the regulation of a downstream cellular process, e.g. transcription.

Genes annotated directly: involved in, IEA (6):
IL13RA2, JAK1, IL4R, IL13RA1, STAT6, IL13

Identifier: GO:0035772
Synonyms: IL-13-mediated signaling pathway; interleukin-13-mediated signalling pathway
Parent terms: is a cytokine-mediated signaling pathway; part of cellular response to interleukin-13
